Phenotype: atrial cardiac muscle cell differentiation
Species: Danio rerio
Database: ZFIN single-gene phenotypes, by affected structure or process
Description: The process in which a relatively unspecialized cell acquires specialized features of a cardiac muscle cell in the atrium. Cardiac muscle cells are striated muscle cells that are responsible for heart contraction. The atrium is the part of the heart that receives blood into the organ.
Identifier: GO:0055011
Synonyms: atrial cardiomyocyte differentiation; atrial heart muscle cell differentiation
Parent terms: is a cardiac muscle cell differentiation
Aspect: biological process

Genes whose perturbation gives this phenotype (4):
- gata6 (GATA binding protein 6): (decreased process quality) gata6<wcm7/wcm7> ZDB-PUB-200626-2
- isl1a (ISL LIM homeobox 1a): (disrupted) isl1a<sa29/sa29>; f2Tg/+; twu26Tg/+ ZDB-PUB-090429-10
- nr2f1a (nuclear receptor subfamily 2, group F, member 1a): (disrupted) nr2f1a<el512/el512>; sd22Tg ZDB-PUB-171122-3
- tmem88a (transmembrane protein 88 a): (decreased occurrence) WT + MO3-tmem88a + MO4-tmem88a ZDB-PUB-130816-37
